# Thin-cap fibroatheroma

Organism: Homo sapiens
Source: DisGeNET, all sources
Class: Acquired Abnormality

Score below 0.1, mostly text-mined (12):
AGT, APOB, APOC3, APOE, CST3, HMOX1, LDLR, PCYT1A, PLXNA2, ADIPOQ, MON2, CERNA3

UMLS: C4476910
